Gene set: Decreased Hyperactivated Sperm Motility MP:0009282
Species: Mus musculus
Database: Enrichr library MGI Mammalian Phenotype Level 4 2024
Set type: genes associated with a phenotype
Resource: http://www.informatics.jax.org/

Genes (12):
Acrbp, Akap3, Atp1a4, C6ORF118, Catsperz, Cfap157, Cfap45, Pcsk4, Ppp3cc, Ppp3r2, Prss50, Tsnaxip1
